Ehlers-Danlos syndrome
Xenopus tropicalis, Alliance of Genome Resources disease annotations

A collagen disease that is characterized by extremely flexible joints, elastic skin, and excessive bruising caused by a heritable defect in collagen synthesis, which leads to marked healing difficulties. EDS has five cardinal signs, which may be present to some degree in all of the subtypes. These five cardinal signs are skin fragility, blood vessel fragility, skin hyperelasticity, joint hypermobility, and characteristic subcutaneous nodules.

Identifier: DOID:13359
Synonyms: cutis elastica; cutis hyperelastica; Ehlers Danlos Disease; elastic skin
Parent terms: is a syndrome; is a vascular hemostatic disease; is a collagen disease; is a Skin Abnormalities; is a Genetic Skin Diseases
Child terms with annotated genes: Ehlers-Danlos syndrome spondylodysplastic type 2 (1); Ehlers-Danlos syndrome classic type 2 (1); Ehlers-Danlos syndrome cardiac valvular type (1); Ehlers-Danlos syndrome classic-like 1 (1); Ehlers-Danlos syndrome classic-like 2 (1); Ehlers-Danlos syndrome kyphoscoliotic type 1 (1); Ehlers-Danlos syndrome kyphoscoliotic type 2 (1); Ehlers-Danlos syndrome musculocontractural type 1 (1); Ehlers-Danlos syndrome musculocontractural type 2 (1); Ehlers-Danlos syndrome spondylodysplastic type 1 (1); Ehlers-Danlos syndrome spondylodysplastic type 3 (1); Ehlers-Danlos syndrome periodontal type 1 (2); Ehlers-Danlos syndrome periodontal type 2 (1); occipital horn syndrome (2); X-linked cardiac valvular dysplasia (1); Ehlers-Danlos syndrome classic type 1 (3); Ehlers-Danlos syndrome hypermobility type (1); Ehlers-Danlos Syndrome Type 4 (1); Ehlers-Danlos Syndrome Type 7 (3); Brittle Cornea Syndrome (2)
Evidence codes: IEA electronic annotation

Associated genes (15):
- adamts2 (ADAM metallopeptidase with thrombospondin type 1 motif 2): implicated via orthology, IEA based on ADAMTS2 (Hsa)
- thbs2 (thrombospondin 2): implicated via orthology, IEA based on THBS2 (Hsa)
- plod1 (procollagen-lysine, 2-oxoglutarate 5-dioxygenase 1): implicated via orthology, IEA based on Plod1 (Mmu)
- tnxb (tenascin XB): implicated via orthology, IEA based on TNXB (Hsa)
- col5a2 (collagen, type V, alpha 2): implicated via orthology, IEA based on COL5A2 (Hsa)
- b3galt6 (Beta-1,3-galactosyltransferase 6): implicated via orthology, IEA based on b3galt6 (Dre)
- col1a1 (collagen, type I, alpha 1): implicated via orthology, IEA based on Col1a1 (Mmu)
- slc39a13 (solute carrier family 39 (zinc transporter), member 13): implicated via orthology, IEA based on SLC39A13 (Hsa)
- col3a1 (collagen, type III, alpha 1 (Ehlers-Danlos syndrome type IV, autosomal dominant)): implicated via orthology, IEA based on COL3A1 (Hsa)
- lox (lysyl oxidase): implicated via orthology, IEA based on LOX (Hsa)
- b4galt7 (xylosylprotein beta 1,4-galactosyltransferase, polypeptide 7): implicated via orthology, IEA based on b4galt7 (Dre), sqv-3 (Cel); IEA based on B4GALT7 (Hsa)
- tgfb1 (transforming growth factor beta 1): marker via orthology, IEA based on TGFB1 (Hsa)
- col1a2 (collagen type I alpha 2): implicated via orthology, IEA based on COL1A2 (Hsa), col1a2 (Dre)
- dcn (decorin): implicated via orthology, IEA based on Dcn (Mmu)
- col5a1 (collagen, type V, alpha 1): implicated via orthology, IEA based on COL5A1 (Hsa)

Further genes annotated to more specific terms (13):
- c1rl (complement C1r-A subcomponent-like)
- prdm5 (PR domain 5)
- znf469 (zinc finger protein 469)
- atp7b (ATPase, Cu++ transporting, beta polypeptide)
- flna (filamin A)
- fkbp14 (FKBP prolyl isomerase 14)
- lum (lumican)
- aebp1 (AE binding protein 1)
- c1r (complement C1r)
- atp7a (ATPase copper transporting alpha)
- chst14 (carbohydrate (N-acetylgalactosamine 4-0) sulfotransferase 14)
- dse (dermatan sulfate epimerase)
- c1s (complement C1s)
